Disease: pancreatic mucinous cystadenoma
Species: Mus musculus
Database: Alliance of Genome Resources disease annotations
Identifier: DOID:7235
Synonyms: pancreatic mucinous cystic neoplasm
Parent terms: is a pancreatic cystadenoma
Evidence codes: IEA electronic annotation

Associated genes (1):
- Kras (Kras proto-oncogene, GTPase): implicated via orthology, IEA based on KRAS (Hsa)
